Organism: Candida tropicalis MYA-3404
Source: Gene Ontology annotations
Aspect: biological process
Evidence codes: IEA electronic annotation

Genes annotated directly (3):
- MET14 (adenylyl-sulfate kinase): acts upstream of or within, IEA
- MET3: acts upstream of or within, IEA
- MET16 (phosphoadenylyl-sulfate reductase (thioredoxin)): acts upstream of or within, IEA

GO term: sulfate assimilation
The pathways by which inorganic sulfate is processed and incorporated into sulfated compounds.
Identifier: GO:0000103
Synonyms: sulphate assimilation
Parent terms: is a sulfur compound metabolic process
